Organism: Homo sapiens
Source: Probes & Drugs

Targets (4):
- JAK3 (Janus kinase 3): covalent; biochemical pActivity 8.64
- JAK1 (Janus kinase 1): covalent; biochemical pActivity 6.13
- JAK2 (Janus kinase 2): biochemical pActivity 6.38
- TYK2 (tyrosine kinase 2): covalent; biochemical pActivity 5.51

Compound: PD135544
